Set: Top 500 up genes for COVID-19 mild disease in human NK cells from GSE165461
Species: Homo sapiens
Database: Enrichr library COVID-19 Related Gene Sets 2021
Study: GSE165461
Set type: gene sets from coronavirus studies: infection signatures, host interactors and screen hits
Resource: https://maayanlab.cloud/covid19/

Genes (494):
ABCF1, ACOT9, ACTN1, ACVR1B, ADAM28, ADAM9, AFG2B, AHCY, AHR, AKIRIN1, ANKDD1A, ANKRD12, ANPEP, APOBEC3A, AREG, ARHGEF12, ARID4B, ARPC2, ATAD2B, ATF3, ATG14, ATG2A, ATP1B3, ATP2B1, ATXN2L,
B3GNT5, B3GNT7, BCL2A1, BCL3, BCLAF1, BEX3, BHLHE40, BLVRB, BOD1L1, BRAF, BRD1, BRD4, BRD7, BRF1, BRPF3, BTF3, BTG1, C5AR1, CACNB1, CALM2, CCDC59, CCL4L2, CCNJ, CD14, CD300E,
CD44, CD70, CD82, CDC40, CDK17, CDKN1A, CDKN2C, CDV3, CFAP210, CFAP45, CFD, CGAS, CHD1, CHD2, CHD7, CHD8, CHKA, CHMP4A, CHN2, CIMAP1B, CIRSR, CKAP2, CKAP4, CKB, CLEC7A,
CLK1, CLN3, CLTB, CNOT2, CNOT6L, COMMD5, CORO1B, COTL1, COX6C, CREM, CRIPT, CRYBG1, CSF1R, CSNK1D, CSNK1E, CSNK2A2, CTSL, CXCL16, CXCL2, CXCL8, CXCR4, DBF4, DCTN6, DDIT3, DDX21,
DDX24, DDX46, DENND5A, DHX15, DHX8, DICER1, DMTF1, DNAJC2, DNAJC4, DPM1, DRAM1, DUSP10, DUSP4, DUSP5, DUSP8, DYNC1H1, E2F1, EAPP, EEF1A1, EGR2, EIF2AK2, EIF3J, ELF1, ELL2, EMC10,
EME2, EMILIN2, EML4, EPC2, EPSTI1, EREG, ESCO1, ETF1, ETV3, EXOSC6, FAM111B, FAM133B, FAM177A1, FAM53B, FANCB, FAR2, FCN1, FOSL2, FPR1, G0S2, G2E3, GAB2, GABARAPL1, GALNT5, GDE1,
GMCL1, GNA15, GNL1, GOLGA5, GOLT1B, GON4L, GORAB, GPBP1, GPCPD1, GRINA, H1-10, H1-3, H1-4, H2BC4, H3-3B, H4C5, H4C6, HAPLN3, HBA1, HBA2, HBB, HBEGF, HELZ, HIF1A, HINT1,
HIPK1, HMGB2, HMOX1, HNMT, HNRNPH3, HSP90AA1, HSPA9, HSPD1, HYLS1, ICE1, IDE, IFI27, IFI44, IFI44L, IFI6, IFNGR1, IK, ILF3, ING3, IRAG2, IRAK3, IRGQ, ISY1, ITGA4, ITPRIPL2,
ITSN2, IVNS1ABP, JAG2, JDP2, JMJD1C, JUND, KANSL2, KBTBD2, KBTBD8, KDM6B, KIAA0513, KIF5B, KIR2DL4, KMT2E, KYNU, LANCL2, LATS1, LGALS1, LHFPL2, LILRA5, LILRB2, LMNA, LRP1, LRRC41, MAFB,
MAFG, MAP2K3, MAP3K2, MAP3K8, MAP7D3, MAPKAPK2, MARCKS, MED21, MED23, MED29, METAP2, METRNL, MIA3, MIER3, MLF1, MMADHC, MMD, MPP7, MSL2, MT1E, MT2A, MTMR14, MTRNR2L8, MTUS2, MX1,
MXD1, MXD4, MYH10, N4BP1, N4BP3, NAMPT, NAPG, NAT14, NCBP2AS2, NCR3LG1, NCS1, NEMF, NFIX, NFKB1, NFKB2, NFKBIA, NINJ1, NR4A2, NR4A3, NRIP3, NSRP1, NUCKS1, NUCLEOLIN, OASL, OGFRL1,
OLFM2, OSM, OTULIN, P2RX1, PAFAH1B1, PAK4, PCGF5, PCIF1, PCLAF, PDE1B, PDE4B, PDIK1L, PDZD8, PER1, PERP, PHF1, PHF20, PIK3IP1, PIK3R1, PKN2, PLAUR, PLEKHM2, PMAIP1, PMEPA1, PMF1,
POFUT2, POLR2A, POMT1, PPARGC1B, PPIF, PPP1R3B, PRDX6, PRP4K, PRPF4, PRRC2C, PSAP, PSMC3, PSMD12, PSMD7, PSME4, PTK2, PTMA, PTPRE, R3HCC1, RAB5IF, RAB8B, RAD21, RALGAPA1, RANBP2, RARA,
RASGEF1B, RB1CC1, RBBP9, RBM25, RBM3, RBM38, RBM39, RCOR1, RDH16, RECK, REL, RELB, RELL1, RELT, RGS16, RGS2, RHD, RIOK1, RMDN3, RNF11, RNF168, RP2, RPL23, RPL26, RPL32,
RPRD1B, RPS6, RRAS, RRBP1, RRP7A, RSL1D1, RSRC1, RSRC2, RTF1, S100A12, S100A6, S100A8, S100A9, SAMD8, SAMSN1, SAP30BP, SARAF, SAT1, SCAF8, SDC2, SDCBP, SEC24A, SECISBP2L, SELENOH, SERINC5,
SESTD1, SETD7, SF3B5, SFPQ, SGK1, SIRPA, SKI, SKIL, SLA, SLA2, SLC11A1, SLC1A4, SLC20A1, SLC25A3, SLC25A33, SLC2A1, SLC2A3, SLC2A8, SLC43A2, SLC5A6, SLC7A5, SLC7A7, SLF1, SLU7, SMAD7,
SMAP2, SMIM19, SMIM3, SMOX, SNN, SNRNP27, SNRPA1, SOCS3, SOCS6, SPARC, SPHK1, SREK1, SRGN, SRM, SRP72, SRRT, SRSF10, SRSF11, SRSF2, SRSF4, ST6GALNAC6, STK17B, SUB1, SUMO3, SUPT5H,
SYAP1, TAB2, TAF1D, TAMALIN, TBC1D15, TBC1D2B, TCAF2, TENT4B, TENT5C, TFDP1, TFE3, THBD, THUMPD2, TLR4, TM9SF1, TNFAIP3, TNFRSF1B, TOMM34, TOP1, TOPORS, TP53BP1, TRAPPC10, TREM1, TRIB1, TSN,
TSPYL2, TTC7A, TUBB6, UBAP1, UBE2A, UBE2D2, UBE2Q2, UBR4, UBXN6, ULK1, USP16, USP36, USP7, VCAN, VDR, VIPR2, WDR20, WDR45B, WHR1, WHRN, WIPI1, XPNPEP3, XRN2, YES1, YPEL5,
YTHDC1, YWHAE, ZBTB26, ZC3H12A, ZC3H15, ZC3H8, ZDBF2, ZFYVE16, ZNF267, ZNF275, ZNF326, ZNF331, ZNF34, ZNF451, ZNF644, ZNF773, ZNF791, ZNFX1, ZNG1C
